Organism: Danio rerio
Source: Alliance of Genome Resources disease annotations
Evidence codes: IEA electronic annotation

Associated genes (1):
- hnf1a (HNF1 homeobox a): marker via orthology, IEA based on HNF1A (Hsa)

Disease: chromophobe renal cell carcinoma
A renal cell carcinoma that has material basis in chromophobe cell that appear pale when viewed under microscope, but that are larger and display different features than clear cells.
Identifier: DOID:4471
Synonyms: chromophobe adenocarcinoma; chromophobe carcinoma of kidney; kidney chromophobe; renal cell carcinoma, chromophobe cell
Parent terms: is a renal cell carcinoma
